Organism: Homo sapiens
Source: Enrichr library Rummagene signatures
Set type: gene sets mined from supplementary tables of open-access papers
Resource: https://rummagene.com/

Labelled up (131):
PHB2, VEGFB, RPL11, EAPP, DBP, CREB3L1, YBX1, SLIRP, RPL31, TMSB4X, PSMC2, PIN1, RPL26, PAPPA, FOXP2, ZCCHC18, HCN2, PEX14, SGK3, RPS14, EIF5AL1, IRX2, POLR2E, TIMM13, MAPRE3,
RUNX1T1, CNGA3, POMC, NME2, TBL1Y, TBL1X, CTSH, RPL26L1, CLPP, CCNQ, RAB26, DUSP26, SNTB1, NXPH3, KCNMA1, LARP1, PSMD4, GEM, PHF1, EIF5A, ZCCHC12, NUP93, KIF1C, POU2F3, NR0B1,
GMNN, COL1A1, TRAPPC5, PRDM1, HNF4G, DDX54, PPP1CA, F2R, HGF, ZNF385A, POLR2I, TCF7, EYA2, TRIM6, DDX1, LTBP1, URM1, SLIT3, SLC7A7, HK2, NME2P1, TSHZ1, LDB2, CITED4, HYAL2,
TCEAL1, PFN1, NME1-NME2, SERINC1, VARS1, HSF4, EID2B, NPAS3, HSPA9, NKX2-2, PHGDH, RPL4, MYT1, RHCG, SNAI2, NDUFB11, NCK2, FZD8, RHOD, RPS21, ELOB, C8orf44-SGK3, JAM3, PRKG1, TAF9,
NFASC, GDF15, SSBP3, INS, DLL4, MRPL14, TNFSF13, TMEM130, SERPINE2, HAX1, EGF, PSME1, SUSD4, TEAD3, TSPYL2, MAPK12, NANOS1, MOB4, CIB1, CELF6, ZFP36L2, RPS6KA5, CCBE1, SYT11, HEY1,
SLC61A1, RORB, EZH2, CREB3, USP2, PSMB5

Gene set: PMC6547541-13059 2019 1713 MOESM2 ESM.xlsx-Betw UP-Unnamed 17
Study: PMC6547541
